Organism: Homo sapiens
Source: MSigDB 2026.2.Hs, GO molecular function

Members (7):
- EME1 (essential meiotic structure-specific endonuclease 1)
- XRCC3 (X-ray repair cross complementing 3)
- RAD51C (RAD51 paralog C)
- MUS81 (MUS81 structure-specific endonuclease subunit)
- GEN1 (GEN1 structure-specific endonuclease)
- SLX1A (structure-specific endonuclease subunit SLX1A)
- SLX1B (structure-specific endonuclease subunit SLX1B)

Gene list: GOMF_CROSSOVER_JUNCTION_DNA_ENDONUCLEASE_ACTIVITY
crossover junction DNA endonuclease activity
Exact source: GO:0008821
